phosphatidylserine metabolic process (GO:0006658)
Mus musculus, miEAA, GO Annotations indirect mature

microRNAs (9):
- mmu-miR-743a-3p
- mmu-miR-1192
- mmu-miR-190a-5p
- mmu-miR-15a-5p
- mmu-miR-380-3p
- mmu-miR-26a-5p
- mmu-miR-17-5p
- mmu-miR-495-3p
- mmu-miR-743b-3p
